Adrenocortical carcinoma
Homo sapiens, DisGeNET, curated associations

UMLS: C0206686
Class: Neoplastic Process

Associated genes (18):
- TP53 (tumor protein p53): score 0.80; CGI, CTD, GENOMICS_ENGLAND, ORPHANET, UNIPROT; 5 papers
- CTNNB1 (catenin beta 1): score 0.50; CTD; 1 papers
- IGF2 (insulin like growth factor 2): score 0.50; CTD; 2 papers
- BRAF (B-Raf proto-oncogene, serine/threonine kinase): score 0.42; CTD; 1 papers
- MEN1 (menin 1): score 0.42; CTD; 1 papers
- IGF1R (insulin like growth factor 1 receptor): score 0.37; CTD; 1 papers
- EGFR (epidermal growth factor receptor): score 0.34; CTD; 1 papers
- ABCB1 (ATP binding cassette subfamily B member 1): score 0.33; CTD; 1 papers
- RRM1 (ribonucleotide reductase catalytic subunit M1): score 0.32; CTD; 1 papers
- CDKN2A (cyclin dependent kinase inhibitor 2A): score 0.31; CTD; 1 papers
- TOP2A (DNA topoisomerase II alpha): score 0.31; CTD; 1 papers
- ZNRF3 (zinc and ring finger 3): score 0.31; CTD; 1 papers
- DAXX (death domain associated protein): score 0.30; CTD; 1 papers
- RB1 (RB transcriptional corepressor 1): score 0.30; CTD; 1 papers
- SPARC (secreted protein acidic and cysteine rich): score 0.30; CTD; 1 papers
- TERT (telomerase reverse transcriptase): score 0.30; CTD; 1 papers
- BAP1 (BRCA1 associated deubiquitinase 1): score 0.30; CTD; 1 papers
- MED12 (mediator complex subunit 12): score 0.30; CTD; 1 papers
